Organism: Homo sapiens
Source: Enrichr library BioPlex 2017
Set type: proteins that physically interact with the named protein or belong to its complex
Resource: http://bioplex.hms.harvard.edu/

Genes (13):
BSG, CD244, CD79B, GLMP, HLA-B, ICAM1, IQCF1, NTRK3, PDCD1, PRKAB1, SDC2, SNX21, SPACA1

Gene set: HEATR6
